centronuclear myopathy
Drosophila melanogaster, Alliance of Genome Resources disease annotations

A congenital structural myopathy characterized by abnormally located nuclei in skeletal muscle cells. The nuclei are located in the center of the cell, instead of their normal location at the periphery.

Identifier: DOID:14717
Synonyms: centronuclear myopathies; MTM1; myotubular myopathies; myotubular myopathy; myotubular myopathy 1
Parent terms: is a congenital structural myopathy
Child terms with annotated genes: autosomal recessive centronuclear myopathy (2); autosomal dominant centronuclear myopathy (3); centronuclear myopathy X-linked (4)
Evidence codes: IEA electronic annotation

Associated genes (5):
- shi (shibire): implicated via orthology, IEA based on DNM2 (Hsa), Dnm2 (Mmu)
- Mtmr6 (Myotubularin related protein 6): implicated via orthology, IEA based on mtm-6 (Cel)
- CG1812 (uncharacterized protein): implicated via orthology, IEA based on Klhl31 (Mmu)
- mtm (myotubularin): implicated via orthology, IEA based on Mtm1 (Mmu), mtm-1 (Cel), mtm1 (Dre)
- CG5026 (uncharacterized protein): implicated via orthology, IEA based on mtm-9 (Cel)

Further genes annotated to more specific terms (5):
CG3632, Alr, Drp1, EDTP, Amph
